# Congenital diaphragmatic hernia

Organism: Homo sapiens
Source: Orphanet rare diseases and associated genes

A rare developmental defect during embryogenesis which can be a non-syndromic (70%) or syndromic (30%) diaphragmatic malformation characterized by a posterolateral defect of the diaphragm that allows passage of abdominal viscera into the thorax, leading to respiratory insufficiency and persistent pulmonary hypertension.

Associated genes (3):
- ZFPM2 (zinc finger protein, FOG family member 2): major susceptibility factor, PMID:21525063
- GATA6 (GATA binding protein 6): major susceptibility factor, PMID:24385578
- LONP1 (lon peptidase 1, mitochondrial): major susceptibility factor, PMID:34547244

Identifier: ORPHA:2140
Parent terms: is a Non-syndromic diaphragmatic or abdominal wall malformation; is a Rare pulmonary disease; is a Non-syndromic diaphragmatic or thoracic malformation
